Organism: Homo sapiens
Source: Probes & Drugs

Targets (4):
- NR3C1 (nuclear receptor subfamily 3 group C member 1): agonist; biochemical pActivity 9.82
- NR3C2 (nuclear receptor subfamily 3 group C member 2): antagonist
- PGR (progesterone receptor): agonist
- PLA2G4A (phospholipase A2 group IVA): inhibitor

Compound: FLUTICASONE
